# vacuolar

Organism: Homo sapiens
Source: Harmonizome dataset GeneRIF Biological Term Annotations
Set type: biological term
Association: gene-biological term associations from literature-supported statements describing functions of genes
Measurement: association by literature curation

Genes (43):
SCN4A VPS35 MTM1 TCIRG1 PRKAB1 RAB30 PRKAA1 HGS VPS33B CYTH2 SORT1 AKTIP HOOK1 MMP1 GNE CHGA PRKAG1 RBL1 ATP6V1E1 RAB43 MAPT SQSTM1 TARDBP CLN3 VCP
LAMP2 ATP6V1E2 CCZ1 ATP6V0A4 ATP6V0A1 LAMP1 ATP6V1F ATP6V0A2 TSG101 MAP1LC3A TMEM106B GRN RAB14 CTSD PSEN1 BCL2L1 VPS33A FOXI1
